Gene list: Androgen Induced Sebocyte Hyperfunction
Species: Homo sapiens
Database: Enrichr library Elsevier Pathway Collection
Set type: genes taking part in a curated pathway
Resource: http://www.transgene.ru/disease-pathways/

Genes (16):
PTEN, FGF7, SCD, HSD3B2, AR, IGF1, FADS2, HSD17B1, FGF10, IGF1R, SREBF1, SRD5A1, AKT1, IRS1, PDPK1, FOXO1
